Organism: Mus musculus
Source: miEAA, miRWalk GO mature

microRNAs (27):
mmu-let-7b-5p mmu-let-7c-5p mmu-miR-124-3p mmu-miR-125b-5p mmu-miR-15a-5p mmu-miR-16-5p mmu-miR-181a-1-3p mmu-miR-181a-5p mmu-miR-195a-5p mmu-miR-19b-3p mmu-miR-203-3p mmu-miR-210-3p mmu-miR-24-3p mmu-miR-26a-5p mmu-miR-29b-3p mmu-miR-30e-5p mmu-miR-324-3p mmu-miR-340-5p mmu-miR-34a-5p mmu-miR-34c-5p mmu-miR-425-5p mmu-miR-449a-5p mmu-miR-451a mmu-miR-497a-5p mmu-miR-503-5p
mmu-miR-709 mmu-miR-92a-3p

microRNA set: GO0010332 response to gamma radiation
